MSRB1 (Homo sapiens): relations recorded in MSigDB transcription factor motif sets

MSRB1 has its expression controlled by CEBPA; HNF4A; NR2F2; PPARA; SRF.